Compounds and their targets, Probes & Drugs
Organism: Homo sapiens

phenylephrine: HTR7 (biochemical pActivity 5.85); ADRA1A (biochemical pActivity 6.2); ADRA2C (biochemical pActivity 5.86)
LY 278584: HTR7 (biochemical pActivity 6.0)
DAU 6285: HTR7 (biochemical pActivity 6.0); HTR4 (antagonist; biochemical pActivity 8.0)
PD212912: HTR7 (biochemical pActivity 6.2)
PD090671: HTR7 (biochemical pActivity 6.31; cellular pActivity 8.42); HTR1A (cellular pActivity 7.02); DRD2 (cellular pActivity 6.44)
PD090687: HTR7 (biochemical pActivity 6.51; cellular pActivity 9.01); HTR1A (cellular pActivity 7.16); DRD2 (cellular pActivity 6.73)
Dibenamine: HTR7 (biochemical pActivity 6.55); ADRA1D (antagonist; biochemical pActivity 7.4); ADRA1A (biochemical pActivity 6.82)
T6053274: HTR7 (biochemical pActivity 6.58); HTR1A (biochemical pActivity 7.44)
PD092853: HTR7 (biochemical pActivity 6.64; cellular pActivity 6.64); HTR1A (biochemical pActivity 6.31)
PD216854: HTR7 (biochemical pActivity 6.85)
PD008129: HTR7 (biochemical pActivity 6.91)
UCM-5600: HTR7 (biochemical pActivity 7.1; cellular pActivity 7.05)
FLUSPIPERONE: HTR7 (biochemical pActivity 7.46)
PD241674: HTR7 (biochemical pActivity 7.6); HTR1A (biochemical pActivity 7.14)
PD243104: HTR7 (biochemical pActivity 8.22)
PD243392: HTR7 (biochemical pActivity 8.31)
PD178309: HTR7 (biochemical pActivity 8.54; cellular pActivity 8.47); HTR1A (biochemical pActivity 8.91); DRD2 (biochemical pActivity 6.97)
PD241215: HTR7 (biochemical pActivity 8.57)
PD218515: HTR7 (cellular pActivity 4.01)
PD092887: HTR7 (cellular pActivity 5.09); HTR1A (cellular pActivity 6.38)
PD092891: HTR7 (cellular pActivity 5.37)
PD179013: HTR7 (cellular pActivity 5.39)
PD179721: HTR7 (cellular pActivity 5.58)
PD180034: HTR7 (cellular pActivity 6.26)
PD092881: HTR7 (cellular pActivity 6.27); HTR1A (cellular pActivity 5.92)
PD090691: HTR7 (cellular pActivity 6.41); DRD2 (cellular pActivity 6.3); HTR1A (cellular pActivity 7.72)
PD090697: HTR7 (cellular pActivity 6.53); HTR1A (cellular pActivity 7.37); DRD2 (cellular pActivity 6.51)
PD217109: HTR7 (cellular pActivity 6.57)
PD090683: HTR7 (cellular pActivity 6.65); DRD2 (cellular pActivity 6.65); HTR1A (cellular pActivity 7.89)
PD180033: HTR7 (cellular pActivity 6.81)
PD242547: HTR7 (cellular pActivity 7.1)
PD217845: HTR7 (cellular pActivity 7.11)
PD090705: HTR7 (cellular pActivity 7.15); DRD2 (cellular pActivity 7.04); HTR1A (cellular pActivity 7.54)
PD090665: HTR7 (cellular pActivity 7.27); HTR1A (cellular pActivity 7.66); DRD2 (cellular pActivity 7.19)
PD090669: HTR7 (cellular pActivity 7.48); DRD2 (cellular pActivity 7.4); HTR1A (cellular pActivity 8.69)
PD090675: HTR7 (cellular pActivity 7.51); DRD2 (cellular pActivity 7.66); HTR1A (cellular pActivity 7.4)
PD243564: HTR7 (cellular pActivity 7.53)
PD090677: HTR7 (cellular pActivity 7.66); DRD2 (cellular pActivity 7.48); HTR1A (cellular pActivity 7.92)
PD090679: HTR7 (cellular pActivity 7.78); HTR1A (cellular pActivity 6.79); DRD2 (cellular pActivity 6.3)
PD090693: HTR7 (cellular pActivity 8.05); HTR1A (cellular pActivity 7.03); DRD2 (cellular pActivity 8.28)
